cytosolic ribosome hibernation
Saccharomyces cerevisiae S288C, Gene Ontology annotations

A cellular process that results in the silencing of ribosomes in quiescent cells. Quiescence takes place when cells encounter unfavorable conditions and cease to grow in bacteria and yeast. It also takes place in some specialized cells in higher eukaryotes, such as eggs. Ribosomes in a hibernation state are kept silent via association with proteins with inhibitory and protective functions.

Identifier: GO:0141014
Synonyms: ribosome hibernation
Parent terms: is a negative regulation of cytoplasmic translation
Aspect: biological process
Evidence codes: IDA direct assay; IMP mutant phenotype

Genes annotated directly (2):
- LSO2 (Lso2p): involved in, IDA PMID:30208026; IDA PMID:32687489
- STM1 (Stm1p): acts upstream of or within, IMP PMID:23206692; IMP PMID:36691768 | involved in, IDA PMID:23206692; IDA PMID:36691768
